ELF1-19796622
Mus musculus, Enrichr library ESCAPE

Study: PMID:19796622
Set type: gene sets from embryonic stem cell studies: binding targets, perturbation responses, interactions and screen hits
Resource: http://www.maayanlab.net/ESCAPE/

Up-regulated or higher (65):
- 1700003E24Rik (RIKEN cDNA 1700003E24 gene)
- 1700016P03Rik (RIKEN cDNA 1700016P03 gene)
- 1700049E17Rik1 (RIKEN cDNA 1700049E17 gene, gene 1)
- 2010315B03Rik (RIKEN cDNA 2010315B03 gene)
- A530040E14Rik (RIKEN cDNA A530040E14 gene)
- Akr1c12 (aldo-keto reductase family 1, member C12)
- Alkal1 (ALK and LTK ligand 1)
- Alyreffm14 (Aly/REF export factor family member 14)
- Apol7e (apolipoprotein L 7e)
- Arhgef26 (Rho guanine nucleotide exchange factor 26)
- AU018829
- Btnl1 (butyrophilin-like 1)
- C130040N14Rik (RIKEN cDNA C130040N14 gene)
- Cyp3a41b (cytochrome P450, family 3, subfamily a, polypeptide 41B)
- Defb25 (defensin beta 25)
- Dnah7a (dynein, axonemal, heavy chain 7A)
- Dspp (dentin sialophosphoprotein)
- Dux (double homeobox)
- Efr3b (EFR3 homolog B)
- EG546540
- EG619965
- EG633089
- EG665756
- EG666692
- EG666699
- EG668730
- Frg2f8 (FSHD region gene 2 family member 8)
- Gm11992 (predicted gene 11992)
- Gm13032 (predicted gene 13032)
- Gm14137 (predicted gene 14137)
- Gm3336 (predicted gene 3336)
- Gm5891 (predicted gene 5891)
- Gm6189 (predicted gene 6189)
- Gm6314 (predicted pseudogene 6314)
- Gm7247 (predicted gene 7247)
- Gm7929 (predicted gene 7929)
- GM7963
- Gm8229 (predicted gene 8229)
- Gm8613 (predicted gene 8613)
- I0C0044D17Rik (RIKEN cDNA I0C0044D17 gene)
- Klk13 (kallikrein related-peptidase 13)
- LOC545261
- LOC546296
- LOC631151
- LOC634088
- Morrbid (myeloid RNA regulator of BCL2L11 induced cell death)
- Nlrp4e (NLR family, pyrin domain containing 4E)
- Parp14 (poly (ADP-ribose) polymerase family, member 14)
- Phf11c (PHD finger protein 11C)
- Prr19 (proline rich 19)
- Psrs2 (psoriasis susceptibility 2)
- Rhox2b (reproductive homeobox 2B)
- Rhox4a (reproductive homeobox 4A)
- Rhox4d (reproductive homeobox 4D)
- Rhox4g (reproductive homeobox 4G)
- Slx (Sycp3 like X-linked)
- Sp140l2 (Sp140 nuclear body protein like 2)
- Syce1l (synaptonemal complex central element protein 1 like)
- Tmem92 (transmembrane protein 92)
- Trim43b (tripartite motif-containing 43B)
- Ubtfl1 (upstream binding transcription factor, RNA polymerase I-like 1)
- Vax2os (ventral anterior homeobox 2, opposite strand)
- Wdfy4 (WD repeat and FYVE domain containing 4)
- Wfdc10 (WAP four-disulfide core domain 10)
- Zfp607a (zinc finger protein 607A)

Down-regulated or lower (54):
EG628561, Rps23rg1, mt-Atp6, Gm6306, Gm10109, Mettl5os, Gm6658, Wdr93, Ripply1, GM3120, Gm8437, Zmynd15, Gm16412, Ctxn3, Gm6117, Gm5821, Trim71, F420015M19Rik, Defb28, Gm12070, Tceal3, Gm7932, Gm11837, Platr7, Gm9796,
Fbxl7, Nova1, Hrtfm1, 1700016D18Rik, Rfx8, Susd1, Gm6419, RP23-433P19.11, Zfp827, Gm5820, Gm6985, Gm10643, Gm6521, Has2os, D330025C20Rik, Gm6480, Lrp8os2, USP-PS, Ildr2, AV226208, Iqgap2, Baiap3, Clec2l, LOC676870, Ptchd4,
Gm7292, MSZF81, Anp32-ps, Gm7972
